regulation of glial cell proliferation (GO:0060251)
Danio rerio, FishEnrichr library GO Biological Process GeneRIF

Set type: genes linked to the term through PubMed papers that mention both

Genes (11):
- dync1h1 (dynein, cytoplasmic 1, heavy chain 1)
- adgrg1 (adhesion G protein-coupled receptor G1)
- dtx4a (deltex 4, E3 ubiquitin ligase a)
- her2 (hairy-related 2)
- lepa (leptin a)
- vegfaa (vascular endothelial growth factor Aa)
- gna12a (G protein subunit alpha 12a)
- ranbp9 (RAN binding protein 9)
- npas4l (neuronal PAS domain protein 4 like)
- gna13a (G protein subunit alpha 13a)
- grna (granulin a)
